# abnormal male reproductive system physiology

Organism: Homo sapiens
Source: Harmonizome dataset GWASdb SNP-Phenotype Associations
Set type: phenotype
Association: gene-phenotype associations by manual GWAS curation
Measurement: genetic association by data aggregation from genome-wide association and other genetic association studies

An abnormal functionality of the male genital system. (Human Phenotype Ontology, HP_0012874)

Genes (42):
- IRF4 (interferon regulatory factor 4)
- PTK2 (protein tyrosine kinase 2)
- CHSY1 (chondroitin sulfate synthase 1)
- CFB (complement factor B)
- HLA-DRA (major histocompatibility complex, class II, DR alpha)
- TDRKH (tudor and KH domain containing)
- TSBP1 (testis expressed basic protein 1)
- FAT1 (FAT atypical cadherin 1)
- NALF1 (NALCN channel auxiliary factor 1)
- BTNL2 (butyrophilin like 2)
- MOBP (myelin associated oligodendrocyte basic protein)
- LOC100289473 (cytoskeleton associated protein 2-like pseudogene)
- SOX5 (SRY-box transcription factor 5)
- ACOXL (acyl-CoA oxidase like)
- PTPRD (protein tyrosine phosphatase receptor type D)
- FSHR (follicle stimulating hormone receptor)
- GALNT12 (polypeptide N-acetylgalactosaminyltransferase 12)
- SLCO5A1 (solute carrier organic anion transporter family member 5A1)
- SP140 (SP140 nuclear body protein)
- TTC7A (tetratricopeptide repeat domain 7A)
- IRF8 (interferon regulatory factor 8)
- PTGFRN (prostaglandin F2 receptor inhibitor)
- MARCO (macrophage receptor with collagenous structure)
- ESR2 (estrogen receptor 2)
- ANAPC4 (anaphase promoting complex subunit 4)
- ASTN2 (astrotactin 2)
- LRP1B (LDL receptor related protein 1B)
- NOTCH4 (notch receptor 4)
- FARP2 (FERM, ARH/RhoGEF and pleckstrin domain protein 2)
- AOPEP (aminopeptidase O (putative))
- PHACTR2 (phosphatase and actin regulator 2)
- RMDN2 (regulator of microtubule dynamics 2)
- CELA2A (chymotrypsin like elastase 2A)
- GLI2 (GLI family zinc finger 2)
- AOX2P (aldehyde oxidase 2, pseudogene)
- F13B (coagulation factor XIII B chain)
- CNNM3 (cyclin and CBS domain divalent metal cation transport mediator 3)
- DNAH10 (dynein axonemal heavy chain 10)
- OR56A4 (olfactory receptor family 56 subfamily A member 4)
- PHF2P1 (PHD finger protein 2 pseudogene 1)
- LHFPL3 (LHFPL tetraspan subfamily member 3)
- TSNARE1 (t-SNARE domain containing 1)

Link: http://jjwanglab.org/gwasdb/gwasdb2/gwasdb2/go_trait/HP:0012874
